Organism: Saccharomyces cerevisiae S288C
Source: Saccharomyces Genome Database phenotype annotations

Genes whose perturbation gives this phenotype (18):
- AAN1 (Aan1p): null, classical genetics, increased growth rate relative to wt, in cells treated with low concentrations of Lat-A that prefere PMID:35577788
- ARG3 (ornithine carbamoyltransferase): null, classical genetics, increased growth rate relative to wt, in cells treated with low concentrations of Lat-A that prefere PMID:35577788
- ARO1 (pentafunctional protein ARO1p): null, classical genetics, increased growth rate relative to wt, in cells treated with low concentrations of Lat-A that prefere PMID:35577788
- BRO1 (Bro1p): null, classical genetics, increased growth rate relative to wt, in cells treated with low concentrations of Lat-A that prefere PMID:35577788
- CCW22 (pseudo): null, classical genetics, increased growth rate relative to wt, in cells treated with low concentrations of Lat-A that prefere PMID:35577788
- DIT1 (Dit1p): null, classical genetics, increased growth rate relative to wt, in cells treated with low concentrations of Lat-A that prefere PMID:35577788
- FAR10 (Far10p): null, classical genetics, increased growth rate relative to wt, in cells treated with low concentrations of Lat-A that prefere PMID:35577788
- IDH1 (isocitrate dehydrogenase (NAD(+)) IDH1): null, classical genetics, increased growth rate relative to wt, in cells treated with low concentrations of Lat-A that prefere PMID:35577788
- IXR1 (DNA-binding transcription repressor IXR1): null, classical genetics, increased growth rate relative to wt, in cells treated with low concentrations of Lat-A that prefere PMID:35577788
- LSM6 (U4/U6-U5 snRNP complex subunit LSM6): null, classical genetics, increased growth rate relative to wt, in cells treated with low concentrations of Lat-A that prefere PMID:35577788
- MSH6 (mismatch repair ATPase MSH6): null, classical genetics, increased growth rate relative to wt, in cells treated with low concentrations of Lat-A that prefere PMID:35577788
- RGP1 (Rgp1p): null, classical genetics, increased growth rate relative to wt, in cells treated with low concentrations of Lat-A that prefere PMID:35577788
- ROQ1 (Roq1p): null, classical genetics, increased growth rate relative to wt, in cells treated with low concentrations of Lat-A that prefere PMID:35577788
- RPL34A (60S ribosomal protein eL34 RPL34A): null, classical genetics, increased growth rate relative to wt, in cells treated with low concentrations of Lat-A that prefere PMID:35577788
- SKI8 (SKI complex subunit WD repeat protein SKI8): null, classical genetics, increased growth rate relative to wt, in cells treated with low concentrations of Lat-A that prefere PMID:35577788
- SNO4 (glutathione-independent methylglyoxalase family protein): null, classical genetics, increased growth rate relative to wt, in cells treated with low concentrations of Lat-A that prefere PMID:35577788
- SWF1 (palmitoyltransferase SWF1): null, classical genetics, increased growth rate relative to wt, in cells treated with low concentrations of Lat-A that prefere PMID:35577788
- YHR022C (uncharacterized protein): null, classical genetics, increased growth rate relative to wt, in cells treated with low concentrations of Lat-A that prefere PMID:35577788

Phenotype: growth in exponential phase: decreased rate (latrunculin A)
Parent terms: is a growth in exponential phase: decreased rate
